Organism: Escherichia coli K-12
Source: Gene Ontology annotations
Aspect: biological process
Evidence codes: IBA biological aspect of ancestor; IDA direct assay; IEA electronic annotation

Genes annotated directly (6):
- greA: acts upstream of or within, IDA PMID:1384037 | involved in, IBA
- rnk (nucleoside diphosphate kinase regulator): involved in, IBA
- greB: involved in, IBA
- nusG (transcription termination/antitermination factor NusG): involved in, IEA
- rpoB (RNA polymerase subunit beta): involved in, IBA
- rfaH (transcription antiterminator RfaH): involved in, IDA PMID:8951819; IEA

GO term: DNA-templated transcription elongation
The extension of an RNA molecule after transcription initiation and promoter clearance at a DNA-dependent RNA polymerase promoter by the addition of ribonucleotides catalyzed by an RNA polymerase.
Identifier: GO:0006354
Synonyms: DNA-dependent transcription, elongation; DNA-templated transcription, elongation; transcription elongation, DNA-dependent; transcriptional elongation, DNA-dependent
Parent terms: is a RNA biosynthetic process; part of DNA-templated transcription
